decreased dendritic cell apoptosis
Mus musculus, Mouse Genome Informatics, Mammalian Phenotype annotations of single-gene genotypes

reduction in the timing or the number of dendritic cells undergoing programmed cell death

Identifier: MP:0013260
Parent terms: is a decreased apoptosis; is a abnormal dendritic cell apoptosis

Genes whose perturbation gives this phenotype (1):
- Fgl2 (fibrinogen-like protein 2): Fgl2<tm1Pam>/Fgl2<tm1Pam> PMID:18097026
